Organism: Homo sapiens
Source: Enrichr library GO Biological Process 2026
Set type: genes annotated to a Gene Ontology biological process
Resource: http://www.geneontology.org/

Genes (112):
ABCC1, ABL1, ABL2, AIF1, ALB, ALDH3B1, ARNT, ATF4, ATG7, ATM, ATP13A2, BRF2, CAV1, CCS, CHCHD2, CIAPIN1, CUL1, CUL3, DDX3X, DHRS2, EIF2S1, ERMP1, ETV5, FANCC, FAS,
FBXO31, FOXO1, FOXO3, G6PD, GPX1, GPX2, GPX3, GPX4, GPX5, GPX6, GPX7, GPX8, GSR, HIF1A, HM13, HSPA1A, HSPA1B, HTRA2, KEAP1, LONP1, LRRC8D, LRRC8E, LRRK2, MAPK8, MGAT3,
MLST8, MSRA, MT3, MTOR, NDOR1, NFE2L1, NFE2L2, NLK, NQO1, NUDT2, PAM, PARK7, PARP1, PIK3CA, PINK1, PKD2, PNPT1, PPARGC1A, PPIA, PRDX2, PRDX3, PRDX5, PRKAA1, PRKAA2, PRKCI,
PRKD1, PRKN, PRR5L, PYCR1, PYCR2, PYROXD1, RAD52, RBM11, RBX1, RPTOR, SELENOS, SERPINB6, SESN2, SETX, SIRT2, SLC11A2, SLC25A24, SLC4A11, SNCA, SOD2, SRXN1, STK24, STK25, STK26, STOX1,
STX2, STX4, SUMO4, TBC1D24, TMEM161A, TRIM21, TRPV4, VKORC1L1, VRK2, XBP1, ZC3H12A, ZFAND1

Gene list: Cellular Response to Chemical Stress (GO:0062197)
